GO term: L-alanine:2-oxoglutarate transaminase activity
Species: Aspergillus nidulans FGSC A4
Database: Gene Ontology annotations
Description: Catalysis of the reaction: L-alanine + 2-oxoglutarate = pyruvate + L-glutamate.
Identifier: GO:0004021
Synonyms: L-alanine:2-oxoglutarate aminotransferase activity
Parent terms: is a L-alanine:oxo-acid transaminase activity
Aspect: molecular function
Evidence codes: IEA electronic annotation

Genes annotated directly (1):
- ANIA_01923 (putative alanine aminotransferase): enables, IEA
